Organism: Homo sapiens
Source: Enrichr library Rummagene transcription factors
Set type: gene sets mined from supplementary tables of open-access papers
Resource: https://rummagene.com/

Genes (76):
ABCC4, ACAD8, ADA, ALDH1L2, ARFGAP3, ARMCX3, B9D1, CALU, COPG1, CREB3L2, CTSD, DDOST, DERL2, DERL3, DNAJC1, DNAJC3, EDEM2, EDEM3, EPB41L2, ERAP1, ERGIC3, ETS1, FKBP11, FKBP2, FNDC3A,
GFI1, GLCCI1, GLRX, HAX1, HDLBP, HM13, IFI35, ITM2A, KDELR2, KDM2B, KLHL14, LMAN1, MAGED1, MALT1, MAPK1, MEI1, MFF, MGAT1, MOXD1, MYDGF, NT5DC2, NT5E, NUCB1, OS9, PCCB,
PDIA5, PRKCSH, PSAP, RGS16, RNF122, RPN2, SDC1, SEC11C, SEL1L, SELENOK, SEMA4A, SGK1, SLC39A9, SLC7A11, SLC7A5, SRPRA, SSR2, TMCO1, TMED9, TMEM214, TRIB1, TXNDC15, VEGFA, VKORC1, WDR45,
WIPI1

Gene set: PMC3728595-srep02327-s1.pdf-9-ATF5 ATF5
Study: PMC3728595
